SUDHL4
Homo sapiens, Harmonizome dataset DepMap CRISPR Gene Dependency

cell line derived from haematopoietic_and_lymphoid_tissue (Cancer Cell Line Encyclopedia)

Link: https://depmap.org/portal/cell_line/ACH-000365
Set type: cell line
Association: gene-cell line associations by sensitivity of cell line to gene knockdown
Measurement: relative cell proliferation

Genes (556):
TOX, KLHL6, DCLRE1A, SASH3, LRP10, CD81, ST6GAL1, SERPINI1, BLK, RNF121, ODC1, RAC2, DOCK2, CHM, SYK, REEP4, SFRP4, SFXN1, LDLRAP1, GARIN3, CD79B, ELMO1, CYB561A3, IGF2BP3, CFAP97,
ATP8B3, FNIP1, SLC38A1, CD19, PCGF3, RHOH, VDR, GNAI2, MAN1A2, GDI2, CHD7, PRKAA1, COQ8A, CD79A, DMXL1, AKT2, TNK2, ZNF554, ZMIZ2, TMEM161B, CUL7, YAF2, SEC31A, TCF12, MUC16,
ZFAT, NCKAP1L, POU2F2, GPR107, TCF3, MEF2B, BCL6, AFF2, ZBTB5, DIS3L, PIK3R1, MMP19, PAX5, SERTAD2, ACAT2, PKP2, DHRS12, CBY2, TACO1, POU2AF1, OR7D4, ZDHHC19, VAC14, FOXO1, SLC14A2,
FANCG, ARMH3, GNB3, EBF1, LYN, SUCLG1, SRM, ADHFE1, UGGT1, NLRC4, ZNF644, NFE2, PEX5L, GALE, TMEM201, RC3H1, POMT2, SKIC3, ATXN2L, ALAD, AQP5, FOCAD, DPEP3, KCTD5, MBD2,
MS4A15, ARID4A, HRG, RCBTB1, LYPLA1, LRP8, PRKAG1, SUOX, ICMT, VIPAS39, COQ3, EGLN2, SLC6A8, EZH2, PIK3CD, TBC1D14, GNB1, SKIC2, MTX2, MED13, TPST1, GSS, GNG7, MAPK14, CCNT1,
FANCE, TMEM147, HDC, TBC1D17, DEDD2, RADIL, AVEN, LPP, TRIP10, CLEC16A, IFT27, ZNF532, PIGZ, RASGRP1, SLC13A3, TRIM15, TBC1D20, DRC12, ELOA2, GANAB, RTP1, CFAP410, LARP4B, SLC35A2, MTCH2,
GM2A, ERCC4, ATP1A3, IRF8, NAB2, LRRC15, CDKL1, UROS, CBARP, GADD45B, HDAC1, BNIP5, FLCN, SUCLA2, SCAF4, PDXK, COX15, GATD3, PLAGL2, FDFT1, BRIP1, AIP, TOMM7, KLF7, ST6GALNAC4,
NEK1, FANCL, CDPF1, MNMIP1, NUP188, ADCY6, SEMA6B, ACSL4, NUP37, DHX29, SLC25A30, CACNA1B, ELAC1, RAB2A, PGP, AEBP2, FANCC, TGIF2, MAP3K4, COX14, EIPR1, WDR59, CCDC47, HNRNPA3, CCDC124,
NRTN, CPA1, MOGS, ZBTB2, SLC25A1, ZNF212, RD3, DCST2, TPTE2, TTC7A, SRPK1, SHD, NCOA3, PCNT, CA8, PPCDC, NPFF, CSDC2, PCOLCE2, CLEC18B, KRT76, MAP3K12, CLUH, LAG3, HMBS,
OLFM2, GRM8, FLI1, RDH5, PTP4A2, PPP1R1A, MBNL1, MYL6B, KIF5A, LIG3, MCF2L, ISL2, ANKRD6, RTP2, MVP, MRPL13, ARFGAP2, IKZF4, NANS, OGFOD3, SYT5, LYPLA2, SCAF8, DCPS, DNAJC22,
PDCD6, DENND4A, FANCA, CLPB, IL15RA, OR1J1, BCL2, SSH2, MS4A8, TMX1, SUN5, YWHAG, MSL3, ERCC1, SELENOP, ACTL6B, HAVCR2, GLS, LEO1, CPOX, PKD1L1, ELOA, CLDN11, ZNF655, ITGA5,
ABHD16A, NOD1, MYL11, SLC25A15, PSEN1, PPM1K, CCAR2, RPS6KA2, MCHR1, AVIL, ASTE1, OGA, RER1, SLX9, SLC16A1, PAK2, PRUNE1, SP1, OR4D9, GTPBP8, CLCC1, SSBP2, CLEC4G, USP34, MED23,
PRAMEF20, TMEM184A, MGAT1, ETS1, ARF6, BIN2, MADD, CHCHD7, CRYBB3, MRPL2, KDSR, RAB13, H6PD, H2BW2, DPPA2, CCND3, HCN2, EED, ADPRH, OAZ1, STIM1, STT3B, SMS, MAPKAP1, NR2C2,
GLRA1, FBXO7, IGLON5, OR4C3, UBE2G2, MBD6, TOMM6, ITGAD, C1orf216, DYRK1A, VPS39, LIPT1, ARHGEF5, CEP68, ATG2A, NYAP1, RNASEH2C, MUSK, LDB1, TXNRD2, VXN, COLEC12, PARL, KIF24, COG5,
PRR14, TCEA1, OR5AU1, TSPAN5, TAF11, PQBP1, L2HGDH, C1RL, SC5D, RBM7, SPATA31A7, ST8SIA5, OR6Q1, HTRA2, LAT, TLCD3B, DMRTC2, SLC26A8, PRKCSH, ATP1B3, LATS2, HPSE, NCMAP, TM7SF3, NBL1,
APOF, AK2, JADE2, PMM2, MAPK3, CHRNA9, OXSM, SLC25A51, MOS, YME1L1, CRACDL, PIGO, AGAP2, MDM4, AFF4, NSMAF, NOL4L, PRKD2, SBNO2, ARID1A, RALGPS2, CYTH1, RCE1, WWC2, PET117,
SORBS3, COQ7, DRD4, WBP2, NPC1L1, OCLN, GP1BB, ALAS1, LAMTOR1, UBASH3A, MAML1, TP53I13, RAMP2, NMNAT1, FOXS1, SPIDR, LYPD5, CACNB3, ZMYND8, CTSA, HIPK1, TADA1, HDHD5, DARS2, FANCD2,
WFIKKN2, TRPV4, TMCO5A, FAAP100, TRAPPC12, HNRNPR, AJUBA, SPATA22, APBA3, SDHA, BRPF1, MOB3A, CFAP144, RGS3, BRD7, C11orf58, SUPT7L, KCNH4, FANCI, GCKR, LRGUK, VPS26A, MMGT1, CCNC, PCNP,
FIG4, ST6GAL2, KRT85, FASTKD5, CATSPERD, XAGE2, EIF4E2, PRSS55, POLI, TNRC6C, LTBP3, SLC36A3, GCLM, SERINC4, UBXN10, USP21, COQ10A, LDLR, PDSS2, CMIP, GRIK5, ZP3, BHLHE22, GALNT18, G6PD,
PWWP3A, SLC22A4, TRNAU1AP, MPP2, ZBTB39, MLLT1, SLC52A2, CEBPD, MTRFR, IQCE, VPS36, GMEB2, RFWD3, MS4A4A, TPK1, GJC3, HTR3C, PRR22, CYTIP, OS9, MTG1, WDR5B, MAGT1, CCL17, FSBP,
NDUFA10, WASHC2C, KLHL33, SLC4A5, KRT86, KL, ZNF143, KCND2, COL17A1, CANX, TM6SF1, RRAGC, HSD3B7, RPUSD3, C17orf107, KRABD5, MTERF4, PI4KB, CEPT1, MRPS15, TNFSF14, SLC6A6, NCLN, CNTN1, PSD4,
TNNT2, HEMK2, ART3, TARBP2, ESRRA, LYLDT1, SLC25A20, PBRM1, DAB2IP, HARS2, FH, MEN1, MRPS9, FBXO11, GADD45GIP1, MCUR1, TAF5L, SLC19A3, CHST10, HTR3D, DNAJC14, KIAA2013, YIPF3, RHEBL1, RCOR1,
HOXA11, KMT2B, RICTOR, AMZ1, COL15A1, TYMP
